Organism: Homo sapiens
Source: miEAA, NPInter mature

microRNAs (34):
- hsa-miR-103a-2-5p
- hsa-miR-105-3p
- hsa-miR-130a-3p
- hsa-miR-130b-3p
- hsa-miR-134-5p
- hsa-miR-144-3p
- hsa-miR-148a-3p
- hsa-miR-148b-3p
- hsa-miR-152-3p
- hsa-miR-182-3p
- hsa-miR-186-3p
- hsa-miR-188-3p
- hsa-miR-199a-5p
- hsa-miR-199b-5p
- hsa-miR-219a-5p
- hsa-miR-301a-3p
- hsa-miR-301b-3p
- hsa-miR-3118
- hsa-miR-3129-5p
- hsa-miR-324-3p
- hsa-miR-328-3p
- hsa-miR-34a-3p
- hsa-miR-3666
- hsa-miR-370-3p
- hsa-miR-4295
- hsa-miR-454-3p
- hsa-miR-491-3p
- hsa-miR-501-3p
- hsa-miR-502-5p
- hsa-miR-516a-3p
- hsa-miR-516b-3p
- hsa-miR-520f-3p
- hsa-miR-629-3p
- hsa-miR-6866-3p

microRNA set: SIRT7
